Organism: Saccharomyces cerevisiae
Source: YeastEnrichr library GO Biological Process 2018
Set type: genes annotated to a Gene Ontology biological process

Genes (11):
- VPS13 (membrane morphogenesis protein VPS13)
- VPS35 (retromer subunit VPS35)
- DID4 (ESCRT-III subunit protein DID4)
- VPS1 (dynamin-like GTPase VPS1)
- VPS15 (ubiquitin-binding serine/threonine protein kinase VPS15)
- VPS36 (ESCRT-II subunit protein VPS36)
- SVP26 (Svp26p)
- VPS4 (AAA family ATPase VPS4)
- VPS27 (ESCRT-0 subunit protein VPS27)
- PEP8 (retromer subunit PEP8)
- VPS5 (sorting nexin 1)

Set: protein retention in Golgi apparatus (GO:0045053)
